Organism: Homo sapiens
Source: Gene Ontology annotations
Aspect: cellular component
Evidence codes: IBA biological aspect of ancestor; IEA electronic annotation; IMP mutant phenotype; ISS sequence or structural similarity; NAS non-traceable author statement

Genes annotated directly (13):
- DNAH5: part of, IEA
- DNAI7: part of, ISS
- DNAH1: part of, NAS PMID:9373155
- DNAH8: part of, NAS PMID:9373155
- DNAI2: part of, IMP PMID:11153919
- DNAH2: part of, NAS PMID:9256245
- DNAH7: part of, NAS PMID:9373155
- DNAH17: part of, NAS PMID:9373155
- DNAH3: part of, NAS PMID:9256245
- DNAI3: part of, ISS; IEA
- DNAI4: part of, ISS; IBA; IEA
- DRC2: part of, IEA
- DRC1: part of, IEA

Further genes annotated to more specific terms (9):
- CFAP70 (cilia and flagella associated protein 70)
- DNAAF19
- DNAH9
- DNAI1
- DNAL1
- DNHD1
- DYNC1I2
- NME8 (NME/NM23 family member 8)
- ODAD1

GO term: axonemal dynein complex
A dynein complex found in eukaryotic cilia and flagella; the motor domain heads interact with adjacent microtubules to generate a sliding force which is converted to a bending motion.
Identifier: GO:0005858
Parent terms: is a dynein complex; part of axoneme
Child terms with annotated genes: inner dynein arm (6); outer dynein arm (12)
